# PMC4636226-pone.0141171.s004.xls-Genes Down mRNA-Unnamed 29

Organism: Homo sapiens
Source: Enrichr library Rummagene signatures
Set type: gene sets mined from supplementary tables of open-access papers
Resource: https://rummagene.com/

Labelled down (145):
- ABI3 (ABI family member 3)
- ADA (adenosine deaminase)
- ANXA2 (annexin A2)
- ANXA2P2 (annexin A2 pseudogene 2)
- ANXA4 (annexin A4)
- AOAH (acyloxyacyl hydrolase)
- AP2A1 (adaptor related protein complex 2 subunit alpha 1)
- APLP2 (amyloid beta precursor like protein 2)
- ARRB1 (arrestin beta 1)
- ASAH1 (N-acylsphingosine amidohydrolase 1)
- CD300A (CD300a molecule)
- CD38 (CD38 molecule)
- CD68 (CD68 molecule)
- CDKN1A (cyclin dependent kinase inhibitor 1A)
- CDKN1C (cyclin dependent kinase inhibitor 1C)
- CFD (complement factor D)
- CFP (complement factor properdin)
- CHST2 (carbohydrate sulfotransferase 2)
- CLIC3 (CLIC family member 3)
- CLTC (clathrin heavy chain)
- CMC1 (C-X9-C motif containing 1)
- CPQ (carboxypeptidase Q)
- CSF1R (colony stimulating factor 1 receptor)
- CST3 (cystatin C)
- CTSB (cathepsin B)
- CTSS (cathepsin S)
- CTSZ (cathepsin Z)
- CUX1 (cut like homeobox 1)
- CX3CR1 (C-X3-C motif chemokine receptor 1)
- CXCR3 (C-X-C motif chemokine receptor 3)
- DHFR (dihydrofolate reductase)
- DHFR2 (dihydrofolate reductase 2)
- EFHD2 (EF-hand domain family member D2)
- EIF2AK2 (eukaryotic translation initiation factor 2 alpha kinase 2)
- FAM110A (family with sequence similarity 110 member A)
- FCER1A (Fc epsilon receptor Ia)
- FCER1G (Fc epsilon receptor Ig)
- FCGR3A (Fc gamma receptor IIIa)
- FCGR3B (Fc gamma receptor IIIb)
- FCN1 (ficolin 1)
- FCN2 (ficolin 2)
- FCRL6 (Fc receptor like 6)
- FGL2 (fibrinogen like 2)
- FGR (FGR proto-oncogene, Src family tyrosine kinase)
- GBP1 (guanylate binding protein 1)
- GBP2 (guanylate binding protein 2)
- GBP3 (guanylate binding protein 3)
- GLIPR1 (GLI pathogenesis related 1)
- GNS (glucosamine (N-acetyl)-6-sulfatase)
- GSTM1 (glutathione S-transferase mu 1)
- GSTM5 (glutathione S-transferase mu 5)
- GZMA (granzyme A)
- GZMB (granzyme B)
- GZMH (granzyme H)
- HCK (HCK proto-oncogene, Src family tyrosine kinase)
- HELZ2 (helicase with zinc finger 2)
- HLA-DQA1 (major histocompatibility complex, class II, DQ alpha 1)
- HLA-DQA2 (major histocompatibility complex, class II, DQ alpha 2)
- HLA-DQB1 (major histocompatibility complex, class II, DQ beta 1)
- HLA-DQB2 (major histocompatibility complex, class II, DQ beta 2)
- HLA-DRB1 (major histocompatibility complex, class II, DR beta 1)
- HLA-DRB3 (major histocompatibility complex, class II, DR beta 3)
- HLA-DRB4 (major histocompatibility complex, class II, DR beta 4)
- HLA-DRB5 (major histocompatibility complex, class II, DR beta 5)
- HMOX1 (heme oxygenase 1)
- HOPX (HOP homeobox)
- IFI30 (IFI30 lysosomal thiol reductase)
- IFIT1 (interferon induced protein with tetratricopeptide repeats 1)
- IFIT1B (interferon induced protein with tetratricopeptide repeats 1B)
- IFIT3 (interferon induced protein with tetratricopeptide repeats 3)
- IFITM2 (interferon induced transmembrane protein 2)
- IFITM3 (interferon induced transmembrane protein 3)
- IGLL1 (immunoglobulin lambda like polypeptide 1)
- IGLL5 (immunoglobulin lambda like polypeptide 5)
- IL2RB (interleukin 2 receptor subunit beta)
- ITGAM (integrin subunit alpha M)
- ITGB1 (integrin subunit beta 1)
- ITM2C (integral membrane protein 2C)
- JCHAIN (joining chain of multimeric IgA and IgM)
- KIAA0930 (KIAA0930)
- KRT1 (keratin 1)
- LAG3 (lymphocyte activating 3)
- LAP3 (leucine aminopeptidase 3)
- LGALS1 (galectin 1)
- LGALS9 (galectin 9)
- LGALS9B (galectin 9B)
- LGALS9C (galectin 9C)
- LMNB1 (lamin B1)
- LYN (LYN proto-oncogene, Src family tyrosine kinase)
- MAN1A1 (mannosidase alpha class 1A member 1)
- MAP3K8 (mitogen-activated protein kinase kinase kinase 8)
- MCM4 (minichromosome maintenance complex component 4)
- MCM5 (minichromosome maintenance complex component 5)
- METRNL (meteorin like, glial cell differentiation regulator)
- MNDA (myeloid cell nuclear differentiation antigen)
- MS4A7 (membrane spanning 4-domains A7)
- MT1X (metallothionein 1X)
- MT2A (metallothionein 2A)
- MYD88 (MYD88 innate immune signal transduction adaptor)
- MYO1F (myosin IF)
- MZB1 (marginal zone B and B1 cell specific protein)
- NQO2 (N-ribosyldihydronicotinamide:quinone dehydrogenase 2)
- OAS1 (2'-5'-oligoadenylate synthetase 1)
- OAS3 (2'-5'-oligoadenylate synthetase 3)
- OASL (2'-5'-oligoadenylate synthetase like)
- PCNA (proliferating cell nuclear antigen)
- PDXK (pyridoxal kinase)
- PGAP6 (post-GPI attachment to proteins 6)
- PIK3AP1 (phosphoinositide-3-kinase adaptor protein 1)
- PRF1 (perforin 1)
- PRR5L (proline rich 5 like)
- PRSS23 (serine protease 23)
- PSAP (prosaposin)
- PTTG1 (PTTG1 regulator of sister chromatid separation, securin)
- PTTG2 (pituitary tumor-transforming 2)
- PTTG3P (pituitary tumor-transforming 3, pseudogene)
- PYHIN1 (pyrin and HIN domain family member 1)
- QTMAN (queuosine-tRNA mannosyltransferase)
- RHOB (ras homolog family member B)
- RHOC (ras homolog family member C)
- RRAS (RAS related)
- RRM1 (ribonucleotide reductase catalytic subunit M1)
- RRM2 (ribonucleotide reductase regulatory subunit M2)
- S100A11 (S100 calcium binding protein A11)
- S1PR5 (sphingosine-1-phosphate receptor 5)
- SAT1 (spermidine/spermine N1-acetyltransferase 1)
- SERPINA1 (serpin family A member 1)
- SIDT2 (SID1 transmembrane family member 2)
- SPI1 (Spi-1 proto-oncogene)
- SPON2 (spondin 2)
- STX11 (syntaxin 11)
- TAPBPL (TAP binding protein like)
- TESC (tescalcin)
- TGFBR3 (transforming growth factor beta receptor 3)
- TNFRSF1B (TNF receptor superfamily member 1B)
- TNFSF10 (TNF superfamily member 10)
- TTC38 (tetratricopeptide repeat domain 38)
- TUBA1B (tubulin alpha 1b)
- TXNDC5 (thioredoxin domain containing 5)
- TYMP (thymidine phosphorylase)
- TYROBP (transmembrane immune signaling adaptor TYROBP)
- UNC93B1 (unc-93B1 regulator of TLR signaling)
- WARS1 (tryptophanyl-tRNA synthetase 1)
- XAF1 (XIAP associated factor 1)
- ZNRD2 (zinc ribbon domain containing 2)

Study: PMC4636226
